Compound: ORPHENADRINE
Species: Homo sapiens
Database: Probes & Drugs

Targets (48):
- SCN7A (sodium voltage-gated channel alpha subunit 7): blocker; drug target
- CHRM4 (cholinergic receptor muscarinic 4): biochemical pActivity 6.77; cellular pActivity 7.34
- GRIN2C (glutamate ionotropic receptor NMDA type subunit 2C): biochemical pActivity 5.22
- HTR2C (5-hydroxytryptamine receptor 2C): cellular pActivity 6.41
- SCN8A (sodium voltage-gated channel alpha subunit 8): blocker; drug target
- SLC47A1 (solute carrier family 47 member 1): cellular pActivity 4.19
- CHRM3 (cholinergic receptor muscarinic 3): biochemical pActivity 6.92; cellular pActivity 7.1
- SCN2A (sodium voltage-gated channel alpha subunit 2): blocker; drug target
- HTR2B (5-hydroxytryptamine receptor 2B): cellular pActivity 5.57
- KCNH2 (potassium voltage-gated channel subfamily H member 2): biochemical pActivity 5.52
- CYP2D6 (cytochrome P450 family 2 subfamily D member 6 (gene/pseudogene)): cellular pActivity 6.4
- SLC22A1 (solute carrier family 22 member 1): cellular pActivity 4.9
- HTR2A (5-hydroxytryptamine receptor 2A): cellular pActivity 6.63
- SCN5A (sodium voltage-gated channel alpha subunit 5): blocker; drug target
- CHRM5 (cholinergic receptor muscarinic 5): biochemical pActivity 6.89; cellular pActivity 7.62
- GRIN3A (glutamate ionotropic receptor NMDA type subunit 3A): biochemical pActivity 5.22
- OPRM1 (opioid receptor mu 1): biochemical pActivity 4.85
- SCN9A (sodium voltage-gated channel alpha subunit 9): blocker; drug target
- SCN10A (sodium voltage-gated channel alpha subunit 10): inhibitor
- LMNA (lamin A/C): biochemical pActivity 6.28
- ADRA2A (adrenoceptor alpha 2A): biochemical pActivity 5.01; cellular pActivity 5.88
- GRIN1 (glutamate ionotropic receptor NMDA type subunit 1): biochemical pActivity 5.22
- SLC6A3 (solute carrier family 6 member 3): biochemical pActivity 5.04
- SLC6A4 (solute carrier family 6 member 4): biochemical pActivity 5.64; cellular pActivity 6.48
- SCN1A (sodium voltage-gated channel alpha subunit 1): blocker; drug target
- CYP2C19 (cytochrome P450 family 2 subfamily C member 19): biochemical pActivity 4.62
- HRH2 (histamine receptor H2): cellular pActivity 5.16
- CHRM1 (cholinergic receptor muscarinic 1): biochemical pActivity 7.32; cellular pActivity 6.83
- DRD3 (dopamine receptor D3): biochemical pActivity 5.67
- GRIN2D (glutamate ionotropic receptor NMDA type subunit 2D): biochemical pActivity 5.22
- CHRM2 (cholinergic receptor muscarinic 2): biochemical pActivity 6.44; cellular pActivity 6.64
- PMP22 (peripheral myelin protein 22): biochemical pActivity 4.02
- ADRA1A (adrenoceptor alpha 1A): cellular pActivity 4.64
- GRIN2A (glutamate ionotropic receptor NMDA type subunit 2A): biochemical pActivity 5.22
- SLC6A2 (solute carrier family 6 member 2): inhibitor; biochemical pActivity 5.32; cellular pActivity 5.58; drug target
- NPSR1 (neuropeptide S receptor 1): biochemical pActivity 7.7
- SLC22A2 (solute carrier family 22 member 2): cellular pActivity 5.6
- AMPC: biochemical pActivity 6.2
- HRH1 (histamine receptor H1): antagonist; biochemical pActivity 6.79; cellular pActivity 5.91; drug target
- GRIN3B (glutamate ionotropic receptor NMDA type subunit 3B): biochemical pActivity 5.22
- HTR6 (5-hydroxytryptamine receptor 6): cellular pActivity 6.12
- SCN3A (sodium voltage-gated channel alpha subunit 3): blocker; drug target
- SCN4A (sodium voltage-gated channel alpha subunit 4): blocker; drug target
- SCN11A (sodium voltage-gated channel alpha subunit 11): blocker; drug target
- GRIN2B (glutamate ionotropic receptor NMDA type subunit 2B): biochemical pActivity 5.22
- DRD1 (dopamine receptor D1): biochemical pActivity 4.66
- ADRA2B (adrenoceptor alpha 2B): cellular pActivity 5.89
- KDM4E (lysine demethylase 4E): biochemical pActivity 4.6
